Disease: combined oxidative phosphorylation deficiency 19
Species: Xenopus laevis
Database: Alliance of Genome Resources disease annotations
Description: A combined oxidative phosphorylation deficiency that has material basis in homozygous or compound heterozygous mutation in the LYRM4 gene on chromosome 6p25.1.
Identifier: DOID:0111476
Synonyms: COXPD19; LYRM4-related condition; severe neonatal lactic acidosis due to NFS1-ISD11 complex deficiency
Parent terms: is a autosomal recessive disease; is a combined oxidative phosphorylation deficiency
Evidence codes: IEA electronic annotation

Associated genes (2):
- lyrm4.L (LYR motif containing 4 L homeolog): implicated via orthology, IEA based on LYRM4 (Hsa)
- lyrm4.S (LYR motif containing 4 S homeolog): implicated via orthology, IEA based on LYRM4 (Hsa)
